primary autosomal recessive microcephaly 30
Mus musculus, Alliance of Genome Resources disease annotations

A primary autosomal recessive microcephaly that is characterized by small head circumference, poor overall growth, and global developmental delay with variably impaired intellectual development and that has material basis in homozygous or compound heterozygous mutation in the BUB1 gene on chromosome 2q13.

Identifier: DOID:0051041
Synonyms: MCPH30
Parent terms: is a autosomal recessive primary microcephaly
Evidence codes: IEA electronic annotation

Associated genes (1):
- Bub1 (BUB1, mitotic checkpoint serine/threonine kinase): implicated via orthology, IEA based on BUB1 (Hsa)
